microRNA set: synaptic vesicle fusion to presynaptic active zone membrane (GO:0031629)
Species: Mus musculus
Database: miEAA, GO Annotations indirect mature

microRNAs (22):
mmu-let-7b-5p, mmu-miR-124-3p, mmu-miR-129-5p, mmu-miR-19a-3p, mmu-miR-19b-3p, mmu-miR-24-3p, mmu-miR-297a-5p, mmu-miR-297b-5p, mmu-miR-297c-5p, mmu-miR-329-3p, mmu-miR-340-5p, mmu-miR-362-3p, mmu-miR-362-5p, mmu-miR-425-5p, mmu-miR-466d-5p, mmu-miR-466i-3p, mmu-miR-466i-5p, mmu-miR-466k, mmu-miR-466l-5p, mmu-miR-758-3p, mmu-miR-7b-5p, mmu-miR-9-5p
